Organism: Homo sapiens
Source: Harmonizome dataset HMDB Metabolites of Enzymes
Set type: metabolite
Association: protein-metabolite associations by manual literature curation
Measurement: association by literature curation

Genes (34):
- LIPE (lipase E, hormone sensitive type)
- LIPG (lipase G, endothelial type)
- MGLL (monoglyceride lipase)
- DGAT1 (diacylglycerol O-acyltransferase 1)
- CETP (cholesteryl ester transfer protein)
- PNLIP (pancreatic lipase)
- PLB1 (phospholipase B1)
- PNLIPRP1 (pancreatic lipase related protein 1)
- LIPA (lipase A, lysosomal acid type)
- CPT1A (carnitine palmitoyltransferase 1A)
- LIPF (lipase F, gastric type)
- PNPLA3 (patatin like domain 3, 1-acylglycerol-3-phosphate O-acyltransferase)
- APOA5 (apolipoprotein A5)
- APOA1 (apolipoprotein A1)
- SLC27A1 (solute carrier family 27 member 1)
- DGAT2 (diacylglycerol O-acyltransferase 2)
- MTTP (microsomal triglyceride transfer protein)
- CEL (carboxyl ester lipase)
- LIPC (lipase C, hepatic type)
- CD36 (CD36 molecule (CD36 blood group))
- MOGAT2 (monoacylglycerol O-acyltransferase 2)
- PNPLA4 (patatin like domain 4, phospholipase and triacylglycerol lipase)
- PNLIPRP2 (pancreatic lipase related protein 2 (gene/pseudogene))
- APOA4 (apolipoprotein A4)
- APOB (apolipoprotein B)
- CPT1B (carnitine palmitoyltransferase 1B)
- CES1 (carboxylesterase 1)
- MOGAT3 (monoacylglycerol O-acyltransferase 3)
- P4HB (prolyl 4-hydroxylase subunit beta)
- APOC3 (apolipoprotein C3)
- CPT2 (carnitine palmitoyltransferase 2)
- APOE (apolipoprotein E)
- LPL (lipoprotein lipase)
- MOGAT1 (monoacylglycerol O-acyltransferase 1)

Gene set: TG(20:0/22:2(13Z,16Z)/22:6(4Z,7Z,10Z,13Z,16Z,19Z))
Link: http://www.hmdb.ca/metabolites/HMDB46021
